GO term: phosphatidylinositol-3-phosphate phosphatase activity
Species: Danio rerio
Database: Gene Ontology annotations
Description: Catalysis of the reaction: 1-phosphatidyl-1D-myo-inositol 3-phosphate + H2O = 1-phosphatidyl-1D-myo-inositol + phosphate.
Identifier: GO:0004438
Synonyms: phosphatidylinositol-3-phosphatase activity
Parent terms: is a phosphatidylinositol monophosphate phosphatase activity
Aspect: molecular function
Evidence codes: IBA biological aspect of ancestor; IEA electronic annotation; ISS sequence or structural similarity

Genes annotated directly (10):
- mtmr7b (myotubularin related protein 7b): enables, IBA
- sacm1lb (SAC1 like phosphatidylinositide phosphatase b): enables, IEA; ISS
- sacm1la (SAC1 like phosphatidylinositide phosphatase a): enables, IEA; ISS
- mtmr8 (myotubularin related protein 8): enables, ISS; IBA; IEA
- ptena (phosphatase and tensin homolog A): enables, IEA
- mtmr2 (myotubularin related protein 2): enables, ISS; IBA; IEA
- mtmr3 (myotubularin related protein 3): enables, IBA; IEA
- ptenb (phosphatase and tensin homolog B): enables, IEA
- mtmr14 (myotubularin related protein 14): enables, IEA; IBA
- mtmr4 (myotubularin related protein 4): enables, IEA
